Organism: Candida dubliniensis CD36
Source: Gene Ontology annotations
Aspect: biological process
Evidence codes: IEA electronic annotation

Genes annotated directly (2):
- CDC28 (cyclin-dependent serine/threonine-protein kinase): acts upstream of or within, IEA
- CDC14 (phosphoprotein phosphatase): acts upstream of or within, IEA

GO term: positive regulation of exit from mitosis
Any process that activates or increases the rate of progression from anaphase/telophase (high mitotic CDK activity) to G1 (low mitotic CDK activity).
Identifier: GO:0031536
Synonyms: up regulation of exit from mitosis; up-regulation of exit from mitosis; upregulation of exit from mitosis
Parent terms: is a regulation of exit from mitosis; is a positive regulation of mitotic cell cycle phase transition
Regulates: positively regulates exit from mitosis
